Phenotype: absent eye anterior chamber
Species: Mus musculus
Database: Mouse Genome Informatics, Mammalian Phenotype annotations of single-gene genotypes
Description: absence of the space in the eye, filled with aqueous humor, and bounded anteriorly by the cornea and a small portion of the sclera and posteriorly by a small portion of the ciliary body, the iris, and part of the crystalline lens
Identifier: MP:0010709
Parent terms: is a abnormal eye anterior chamber morphology

Genes whose perturbation gives this phenotype (6):
- Foxc1 (forkhead box C1): Foxc1<hith>/Foxc1<hith> PMID:17715063; Foxc1<tm1.1Tsku>/Foxc1<tm1.1Tsku> PMID:22522965
- Pax6 (paired box 6): Pax6<tm1Pgr>/Pax6<+> PMID:20538882
- Pitx2 (paired-like homeodomain transcription factor 2): Pitx2<tm1Jfm>/Pitx2<tm1Jfm> PMID:10499585
- Pxdn (peroxidasin): Pxdn<mhdakta048>/Pxdn<mhdakta048> PMID:24895407
- Tgfa (transforming growth factor alpha): Tgfa<tm1Unc>/Tgfa<tm1Unc> PMID:8477445
- Tgfb2 (transforming growth factor, beta 2): Tgfb2<tm1Doe>/Tgfb2<tm1Doe> PMID:11784073
